Hydrophthalmos
Homo sapiens, Enrichr library DisGeNET

Set type: genes associated with a disease
Resource: https://www.disgenet.org

Genes (31):
- ADAMTSL1 (ADAMTS like 1)
- AR (androgen receptor)
- B3GAT3 (beta-1,3-glucuronyltransferase 3)
- CANT1 (calcium activated nucleotidase 1)
- CHST3 (carbohydrate sulfotransferase 3)
- CYP1B1 (cytochrome P450 family 1 subfamily B member 1)
- DAG1 (dystroglycan 1)
- FGFR2 (fibroblast growth factor receptor 2)
- FKRP (fukutin related protein)
- FKTN (fukutin)
- FOXC1 (forkhead box C1)
- FOXE3 (forkhead box E3)
- GLC3B (glaucoma 3, primary infantile, B)
- GLIS3 (GLIS family zinc finger 3)
- GNAQ (G protein subunit alpha q)
- LARGE1 (LARGE xylosyl- and glucuronyltransferase 1)
- LTBP2 (latent transforming growth factor beta binding protein 2)
- LTBP3 (latent transforming growth factor beta binding protein 3)
- MYOC (myocilin)
- OCRL (OCRL inositol polyphosphate-5-phosphatase)
- PAX6 (paired box 6)
- PITX2 (paired like homeodomain 2)
- POMGNT1 (protein O-linked mannose N-acetylglucosaminyltransferase 1 (beta 1,2-))
- POMT1 (protein O-mannosyltransferase 1)
- POMT2 (protein O-mannosyltransferase 2)
- PYCR1 (pyrroline-5-carboxylate reductase 1)
- RIGI (RNA sensor RIG-I)
- SH3PXD2B (SH3 and PX domains 2B)
- TEK (TEK receptor tyrosine kinase)
- TWIST1 (twist family bHLH transcription factor 1)
- TYR (tyrosinase)
